# Human group 1 coronavirus associated with pneumonia ORF 1ab

Organism: Homo sapiens
Source: Enrichr library Virus-Host PPI P-HIPSTer 2020
Set type: human proteins that interact, or are predicted to interact, with a virus or viral protein
Resource: http://phipster.org/

Genes (103):
RBL2, PAICS, DIAPH1, ARRB2, RPS27A, MAP3K1, TP53, HSPA5, FMNL1, ABI2, TRIB3, WASF1, NAGK, RAD23A, PSMD1, YWHAZ, SFN, RBL1, FN1, TERF2, GSK3B, PPP2R1A, YWHAQ, ISG15, EGFR,
TARS1, PEX3, SUMO1, HSP90AA1, RAD23B, PSMD4, EVL, STAT1, TRIM28, YWHAH, UBTD1, RANBP2, HSPA8, SRPK2, DTX3, ARHGEF11, MSN, YWHAB, MDM2, CSNK2A1, SRC, APP, HGS, GRB2, ITGA4,
RB1, FASLG, DAAM1, BAG3, SUMO2, ATM, PKM, CD8A, NPM1, SOS2, RPL35, UBD, MYH9, YWHAE, UBA1, CTNNB1, ZFAND4, PFAS, STAT3, NEDD8, SQSTM1, VARS1, SPTAN1, BRCA1, PDE4D,
UBC, VCP, ARHGEF4, TERF1, ENAH, ATXN3, B2M, AHCY, LILRB1, EPS15, YWHAG, CDK2, UBB, MLH1, PLS3, NDUFA9, EZR, HSP90AB1, CUL1, HSPA4, ESR1, BAG6, ELAVL1, HDAC1, UIMC1,
VCAM1, AP2A1, EP300
